Set: NCIH2342 LUNG
Species: Homo sapiens
Database: Enrichr library Cancer Cell Line Encyclopedia
Set type: genes highly expressed in a cancer cell line relative to other lines
Resource: https://portals.broadinstitute.org/ccle/home

Genes (148):
NLRP12 ITLN1 ATP2B2 GDPD3 TCP10L CCDC158 TGM1 TBL1Y SLC30A2 PRR14L UCP3 CABP5 LRP2 ITGB6 LOC100506914 SOST BAAT ADAP2 RASGEF1A LOC100506497 LOC100507311 ARHGEF26 BPGM CCDC160 ALDH3B2
ZG16 LOC100507433 LOC100505735 SCARA3 MUC15 TDRD10 TMPRSS13 KCNAB1 UPK2 TAC3 CASQ2 ADGRD1 PRSS35 SLC4A9 POLR2J4 ZSCAN10 EFHD1 PP14571 HFE SVOPL DNAAF11 FBN3 NCKAP5L ATP6V1C2 GJB6
TMEM130 SFTA2 CHIA SLC34A2 VEPH1 ITPKC ALPG TLE6 CACNA1S ARHGEF26-AS1 UMOD GRAMD2A CFAP210 RIT1 ATP6V1B1 CLEC2L H19 SYT15 THSD7A SUN3 RPAP3 PTH1R TET2 ALPP CYP1A2
FOXD2 SLC12A3 CILP ICAM4 NIM1K WNT6 CLIC3 SLC35A3 TNNT2 PRR19 SCYL2 ADRB1 FOLR1 TMEM52B RGS9BP CSF2RA MYLK3 NECTIN4 KRT4 SMIM5 LGSN VGLL1 PLAAT5 TDRD1 C2CD4A
MYL11 SCD5 CEP63 ALAD CLEC1A TTYH1 GJA5 BCO1 FFAR1 RHOV TCHH WFDC12 VTCN1 SLC66A1LP S100A12 MAB21L4 AGER PLA2G10 AGXT MMP28 SFTPD IL12A CIB4 AMZ1 ARX
ERICH5 BTC CNGA1 TAC1 PLAAT2 CYP4B1 IGDCC3 NRK AQP7 KLF8 RAB15 BCAR4 CLEC7A PARD3B RFPL3S CLDN8 KL INHA ACADL ATF1 IL36RN TACR3 SGSM1
